Gene set: PMC4051765 F1
Species: Homo sapiens
Database: Enrichr library PFOCR Pathways 2023
Study: PMC4051765
Set type: genes read from a pathway figure of a published paper
Resource: https://pfocr.wikipathways.org/

Genes (12):
MTOR CRK GRB2 SOCS3 PTEN IRS1 VAMP2 CBL GRB10 TSC2 BAD GAB1
